Gene set: FCF1
Species: Homo sapiens
Database: Harmonizome dataset Pathway Commons Protein-Protein Interactions
Description: FCF1 rRNA-processing protein.  (NCBI Entrez Gene Database, 51077)
Link: http://www.ncbi.nlm.nih.gov/gene/51077
Set type: interacting protein
Association: protein-protein associations from low-throughput or high-throughput protein-protein interaction data
Measurement: association by data aggregation

Genes (130):
- ACLY (ATP citrate lyase)
- AIMP1 (aminoacyl tRNA synthetase complex interacting multifunctional protein 1)
- AIMP2 (aminoacyl tRNA synthetase complex interacting multifunctional protein 2)
- ALYREF (Aly/REF export factor)
- ANXA2 (annexin A2)
- C1QBP (complement C1q binding protein)
- CAPRIN1 (cell cycle associated protein 1)
- CDKN2AIP (CDKN2A interacting protein)
- CELF1 (CUGBP Elav-like family member 1)
- CIRBP (cold inducible RNA binding protein)
- CNBP (CCHC-type zinc finger nucleic acid binding protein)
- CPSF6 (cleavage and polyadenylation specific factor 6)
- CPSF7 (cleavage and polyadenylation specific factor 7)
- CSDE1 (cold shock domain containing E1)
- DAP3 (death associated protein 3)
- DARS1 (aspartyl-tRNA synthetase 1)
- DDX5 (DEAD-box helicase 5)
- DECR1 (2,4-dienoyl-CoA reductase 1)
- DHX9 (DExH-box helicase 9)
- EEF1E1 (eukaryotic translation elongation factor 1 epsilon 1)
- ELAVL1 (ELAV like RNA binding protein 1)
- EMG1 (EMG1 N1-specific pseudouridine methyltransferase)
- EPRS1 (glutamyl-prolyl-tRNA synthetase 1)
- FGFBP1 (fibroblast growth factor binding protein 1)
- FUBP1 (far upstream element binding protein 1)
- FUBP3 (far upstream element binding protein 3)
- FUS (FUS DNA/RNA binding protein)
- G3BP1 (G3BP stress granule assembly factor 1)
- GTPBP10 (GTP binding protein 10)
- H1-10 (H1.10 linker histone)
- H1-5 (H1.5 linker histone, cluster member)
- HNF4A (hepatocyte nuclear factor 4 alpha)
- HNRNPA0 (heterogeneous nuclear ribonucleoprotein A0)
- HNRNPA1 (heterogeneous nuclear ribonucleoprotein A1)
- HNRNPA2B1 (heterogeneous nuclear ribonucleoprotein A2/B1)
- HNRNPA3 (heterogeneous nuclear ribonucleoprotein A3)
- HNRNPAB (heterogeneous nuclear ribonucleoprotein A/B)
- HNRNPD (heterogeneous nuclear ribonucleoprotein D)
- HNRNPDL (heterogeneous nuclear ribonucleoprotein D like)
- HNRNPF (heterogeneous nuclear ribonucleoprotein F)
- HNRNPH1 (heterogeneous nuclear ribonucleoprotein H1)
- HNRNPH2 (heterogeneous nuclear ribonucleoprotein H2)
- HNRNPK (heterogeneous nuclear ribonucleoprotein K)
- HNRNPL (heterogeneous nuclear ribonucleoprotein L)
- HNRNPM (heterogeneous nuclear ribonucleoprotein M)
- HNRNPR (heterogeneous nuclear ribonucleoprotein R)
- HNRNPU (heterogeneous nuclear ribonucleoprotein U)
- HPSE (heparanase)
- HSPA1B (heat shock protein family A (Hsp70) member 1B)
- HSPA8 (heat shock protein family A (Hsp70) member 8)
- HSPA9 (heat shock protein family A (Hsp70) member 9)
- IARS1 (isoleucyl-tRNA synthetase 1)
- IGF2BP2 (insulin like growth factor 2 mRNA binding protein 2)
- ILF2 (interleukin enhancer binding factor 2)
- ILF3 (interleukin enhancer binding factor 3)
- KARS1 (lysyl-tRNA synthetase 1)
- KHDRBS1 (KH RNA binding domain containing, signal transduction associated 1)
- KHSRP (KH-type splicing regulatory protein)
- LARS1 (leucyl-tRNA synthetase 1)
- LRPPRC (leucine rich pentatricopeptide repeat containing)
- MARS1 (methionyl-tRNA synthetase 1)
- MRM1 (mitochondrial rRNA methyltransferase 1)
- MRPL16 (mitochondrial ribosomal protein L16)
- MRPS12 (mitochondrial ribosomal protein S12)
- MRPS23 (mitochondrial ribosomal protein S23)
- MRPS7 (mitochondrial ribosomal protein S7)
- NOP16 (NOP16 nucleolar protein)
- NUCLEOLIN (nucleolin multifunctional protein)
- NUDT21 (nudix hydrolase 21)
- PABPC1 (poly(A) binding protein cytoplasmic 1)
- PABPN1 (poly(A) binding protein nuclear 1)
- PARN (poly(A)-specific ribonuclease)
- PATL1 (PAT1 homolog 1, processing body mRNA decay factor)
- POLR2E (RNA polymerase II, I and III subunit E)
- QARS
- RARS1 (arginyl-tRNA synthetase 1)
- RBM14 (RNA binding motif protein 14)
- RBM42 (RNA binding motif protein 42)
- RBMX (RNA binding motif protein X-linked)
- RPL22 (ribosomal protein L22)
- RPL23 (ribosomal protein L23)
- RPL23A (ribosomal protein L23a)
- RPL24 (ribosomal protein L24)
- RPL27A (ribosomal protein L27a)
- RPL31 (ribosomal protein L31)
- RPL32 (ribosomal protein L32)
- RPL35 (ribosomal protein L35)
- RPL38 (ribosomal protein L38)
- RPL5 (ribosomal protein L5)
- RPL8 (ribosomal protein L8)
- RPS10 (ribosomal protein S10)
- RPS11 (ribosomal protein S11)
- RPS13 (ribosomal protein S13)
- RPS14 (ribosomal protein S14)
- RPS15A (ribosomal protein S15a)
- RPS17 (ribosomal protein S17)
- RPS18 (ribosomal protein S18)
- RPS19BP1 (ribosomal protein S19 binding protein 1)
- RPS2 (ribosomal protein S2)
- RPS24 (ribosomal protein S24)
- RPS25 (ribosomal protein S25)
- RPS26 (ribosomal protein S26)
- RPS28 (ribosomal protein S28)
- RPS29 (ribosomal protein S29)
- RPS3 (ribosomal protein S3)
- RPS3A (ribosomal protein S3A)
- RPS4X (ribosomal protein S4 X-linked)
- RPS6 (ribosomal protein S6)
- RPS7 (ribosomal protein S7)
- RPS8 (ribosomal protein S8)
- SERBP1 (SERPINE1 mRNA binding protein 1)
- SF3B3 (splicing factor 3b subunit 3)
- SNRPA1 (small nuclear ribonucleoprotein polypeptide A')
- SNRPD1 (small nuclear ribonucleoprotein D1 polypeptide)
- SNRPD2 (small nuclear ribonucleoprotein D2 polypeptide)
- SNRPD3 (small nuclear ribonucleoprotein D3 polypeptide)
- SRP14 (signal recognition particle 14)
- SRSF1 (serine and arginine rich splicing factor 1)
- SSB (small RNA binding exonuclease protection factor La)
- SSBP1 (single stranded DNA binding protein 1)
- STRAP (serine/threonine kinase receptor associated protein)
- SYNCRIP (synaptotagmin binding cytoplasmic RNA interacting protein)
- TOE1 (target of EGR1, exonuclease)
- UBA52 (ubiquitin A-52 residue ribosomal protein fusion product 1)
- XAB2 (XPA binding protein 2)
- XRCC6 (X-ray repair cross complementing 6)
- XRN2 (5'-3' exoribonuclease 2)
- YBX1 (Y-box binding protein 1)
- YBX3 (Y-box binding protein 3)
- ZC3H14 (zinc finger CCCH-type containing 14)
